PMC2757120__F1
Homo sapiens, Harmonizome dataset PFOCR Pathway Figure Associations 2023

Canonical PI3K signaling pathway (Pathway Figure Optical Character Recognition, )

Study: PMC2757120
Link: https://pfocr.wikipathways.org/figures/PMC2757120__F1.html
Set type: pathway

Genes (9):
- GSK3B (glycogen synthase kinase 3 beta)
- IRS1 (insulin receptor substrate 1)
- JUN (Jun proto-oncogene, AP-1 transcription factor subunit)
- MYC (MYC proto-oncogene, bHLH transcription factor)
- PDK1 (pyruvate dehydrogenase kinase 1)
- PTEN (phosphatase and tensin homolog)
- RHEB (Ras homolog, mTORC1 binding)
- TSC1 (TSC complex subunit 1)
- TSC2 (TSC complex subunit 2)
